Organism: Rattus norvegicus
Source: Gene Ontology annotations
Aspect: cellular component
Evidence codes: IDA direct assay; IEA electronic annotation; ISO sequence orthology

Genes annotated directly (9):
- Bsn (bassoon (presynaptic cytomatrix protein)): located in, IDA (part of hippocampal neuron) PMID:19380881
- Cacna1c (calcium voltage-gated channel subunit alpha1 C): located in, ISO
- Dync1i1 (dynein cytoplasmic 1 intermediate chain 1): located in, IDA (part of hippocampal neuron) PMID:19380881
- Dynll1 (dynein light chain LC8-type 1): located in, IDA PMID:19641106
- Kif3a (kinesin family member 3a): located in, IDA PMID:15266650
- Ranbp1 (RAN binding protein 1): located in, IDA PMID:18667152
- Ranbp1l1 (RAN binding protein 1 like 1): located in, IDA PMID:18667152
- Rangap1 (RAN GTPase activating protein 1): located in, IDA PMID:18667152
- Zc3h14 (zinc finger CCCH type containing 14): located in, ISO

Genes annotated directly: located in, IEA (67):
- Actr10 (actin related protein 10)
- Agbl4 (AGBL carboxypeptidase 4)
- Agtpbp1 (ATP/GTP binding carboxypeptidase 1)
- Ank3 (ankyrin 3)
- Ap3b1 (adaptor related protein complex 3 subunit beta 1)
- Ap3b2 (adaptor related protein complex 3 subunit beta 2)
- Ap3d1 (adaptor related protein complex 3 subunit delta 1)
- Ap3m1 (adaptor related protein complex 3 subunit mu 1)
- Ap3m2 (adaptor related protein complex 3 subunit mu 2)
- Ap3s1 (adaptor related protein complex 3 subunit sigma 1)
- Ap3s2 (adaptor related protein complex 3 subunit sigma 2)
- Arl8a (ARF like GTPase 8A)
- Arl8b (ARF like GTPase 8B)
- Armc10 (armadillo repeat containing 10)
- Armcx1 (armadillo repeat containing, X-linked 1)
- Armcx2 (armadillo repeat containing, X-linked 2)
- Armcx3 (armadillo repeat containing, X-linked 3)
- Armcx6 (armadillo repeat containing, X-linked 6)
- Bloc1s1 (biogenesis of lysosomal organelles complex-1, subunit 1)
- Bloc1s2 (biogenesis of lysosomal organelles complex-1, subunit 2)
- Bloc1s3 (biogenesis of lysosomal organelles complex-1, subunit 3)
- Bloc1s4 (biogenesis of lysosomal organelles complex 1 subunit 4)
- Bloc1s5 (biogenesis of lysosomal organelles complex 1 subunit 5)
- Bloc1s6 (biogenesis of lysosomal organelles complex 1 subunit 6)
- Caly (calcyon neuron-specific vesicular protein)
- Cttn (cortactin)
- Dlg2 (discs large MAGUK scaffold protein 2)
- Dst (dystonin)
- Dtnbp1 (dystrobrevin binding protein 1)
- Dync1h1 (dynein cytoplasmic 1 heavy chain 1)
- Dynlrb1 (dynein light chain roadblock-type 1)
- ENSRNOG00000062839
- Hap1 (huntingtin-associated protein 1)
- Hdac6 (histone deacetylase 6)
- Hif1a (hypoxia inducible factor 1 subunit alpha)
- Hsbp1 (heat shock factor binding protein 1)
- Hspb1 (heat shock protein family B (small) member 1)
- Kif1a (kinesin family member 1A)
- Kif1b (kinesin family member 1B)
- Kif1c (kinesin family member 1C)
- Kif21a (kinesin family member 21A)
- Kif2a (kinesin family member 2A)
- Kif5a (kinesin family member 5A)
- Kif5b (kinesin family member 5B)
- Kif5c (kinesin family member 5C)
- Kifc2 (kinesin family member C2)
- Madd (MAP-kinase activating death domain)
- Map1a (microtubule-associated protein 1A)
- Map6 (microtubule-associated protein 6)
- Mapk8ip3 (mitogen-activated protein kinase 8 interacting protein 3)
- Mgarp (mitochondria-localized glutamic acid-rich protein)
- Ndel1 (nudE neurodevelopment protein 1-like 1)
- Nefh (neurofilament heavy chain)
- Nefl (neurofilament light chain)
- Neto1 (neuropilin and tolloid like 1)
- Pafah1b1 (platelet-activating factor acetylhydrolase 1b, regulatory subunit 1)
- Rab21 (RAB21, member RAS oncogene family)
- Rab27b (RAB27B, member RAS oncogene family)
- Snapin (SNAP-associated protein)
- Sod1 (superoxide dismutase 1)
- Spast (spastin)
- Spg7 (SPG7 matrix AAA peptidase subunit, paraplegin)
- Sybu (syntabulin)
- Tmem108 (transmembrane protein 108)
- Trak1 (trafficking kinesin protein 1)
- Trim46 (tripartite motif-containing 46)
- Uchl1 (ubiquitin C-terminal hydrolase L1)

GO term: axon cytoplasm
Any cytoplasm that is part of a axon.
Identifier: GO:1904115
Synonyms: axoplasm
Parent terms: is a neuron projection cytoplasm; part of axon
